Stress, Psychological
Homo sapiens, Harmonizome dataset HuGE Navigator Gene-Phenotype Associations

Set type: phenotype
Association: gene-phenotype associations by automated GWAS curation
Measurement: genetic association by text-mining

Genes (269):
ACE, ACSM3, ADCY5, ADCY7, ADCYAP1R1, ADD1, ADD2, ADD3, ADH1A, ADH1B, ADH1C, ADH4, ADH5, ADH6, ADH7, ADIPOQ, ADRA1A, ADRA1B, ADRA1D, ADRA2A, ADRA2B, ADRA2C, ADRB1, ADRB2, AGT,
AGTR1, AGTRAP, ALDH1A1, ALDH2, APOE, ARRB2, AVP, AVPR1A, AVPR1B, BDNF, BRCA1, BRCA2, CAPN10, CARTPT, CAT, CCK, CCKAR, CCKBR, CCNL1, CDK5R1, CFTR, CHRM1, CHRM2, CHRM3, CHRM4,
CHRM5, CHRNA4, CHRNA5, CHRNA7, CHRNB2, CLCNKB, CLOCK, CMA1, CNR1, COMT, CREB1, CRH, CRHBP, CRHR1, CRHR2, CRP, CSNK1E, CYBA, CYP11B1, CYP11B2, CYP2A6, CYP2E1, DBH, DBI, DCDC2,
DDC, DISC1, DMPK, DNAAF4, DRD1, DRD2, DRD3, DRD4, DRD5, ECE1, EDN1, EDN2, EDN3, EDNRB, EGF, ERAP1, ESR1, FAAH, FASN, FEV, FKBP5, FOS, FOSL1, FOSL2, FTO,
GABRA2, GABRA3, GABRA4, GABRA6, GABRB1, GABRB2, GABRB3, GABRD, GABRE, GABRG2, GABRG3, GABRQ, GAD1, GAD2, GAL, GALR1, GALR2, GALR3, GLP1R, GLRA1, GLRA2, GLRB, GNAS, GNB3, GPHN,
GPX1, GRIK1, GRIN1, GRIN2A, GRIN2B, GRIN2C, GRK2, GRK3, GRM1, GSK3B, GSR, GSS, GSTM1, GSTM2, GSTM3, GSTM4, GSTM5, HCRT, HMOX1, HNF4A, HSD11B1, HSD11B2, HSPA1A, HSPA5, HTR1A,
HTR1B, HTR2A, HTR2B, HTR2C, HTR3A, HTR3B, HTT, ICAM1, IGF1, IL10, IL18, IL1B, IL6, IL6R, IL6ST, INS, INSR, JUN, KCNJ6, KIAA0319, KLK1, LDLR, LEKR1, LEP, LEPR,
LPA, LPL, MAOA, MAOB, MAPK1, MAPK14, MAPK3, MC2R, MLH1, MPDZ, MPO, MSH2, MTHFR, NGF, NOS1, NOS2, NOS3, NPPA, NPPB, NPR1, NPSR1, NPY, NPY1R, NPY2R, NPY5R,
NR3C1, NR3C2, NRG1, NTRK2, NTSR1, NTSR2, ODC1, OPRD1, OPRK1, OPRL1, OPRM1, OXT, OXTR, PDYN, PENK, PER1, PER2, PER3, PLXNA2, PNOC, POMC, PON1, PON2, PON3, PPARG,
PPP1R1B, PRCP, PRKCE, REN, ROBO1, RORA, SCNN1B, SCNN1D, SELE, SERPINA6, SERPINE1, SLC18A2, SLC1A1, SLC1A2, SLC29A1, SLC4A1, SLC4A2, SLC4A5, SLC6A1, SLC6A11, SLC6A13, SLC6A15, SLC6A2, SLC6A3, SLC6A4,
SLC6A7, SLC8A1, SLC8A2, SOD1, SOD2, SOD3, TAC1, TH, TNF, TOMM40, TPH1, TPH2, TXNRD2, UGT1A1, UGT1A6, USF1, WNK1, WNK4, XBP1
